# ETV4 human tf ARCHS4 coexpression

Organism: Homo sapiens
Source: Enrichr library ARCHS4 TFs Coexp
Set type: genes whose expression correlates most with the named gene across public RNA-seq samples
Resource: http://amp.pharm.mssm.edu/archs4

Genes (299):
CDC20, USP44, ITIH3, MAP2K3, UBE2K, SPRED2, GLDC, FRAS1, RRBP1, GAPDHP2, PPCDC, COQ10BP2, NOMO1, CLYBL, CHURC1-FNTB, FXYD5, FZD7, PROS1, DUSP9, PPP2R5E, PIGL, ACSL3, PDIA6, TRIM28, PTBP1,
GPC3, GAPDHP36, COL27A1, HHLA1, ERAL1, MRPL19, LMNB2, DGKG, ZNF121, GAPDHP52, NPM3, SRFBP1, TMEM161BP1, GPAT4, SLC17A9, LZTS1, PROS2P, AHCY, KIF20A, RP11-347H15.2, HSPD1, NOTUM, TUFM, MATN3, AEN,
C13orf42, LGALS3, ASPRV1, ABCF1, GAPDH, GAPDHP42, FOXM1, KANK1, SALL2, EIF3C, RBM14-RBM4, FAM151B, GAPDHP75, OTUD6B, PAICS, PDIA4, HNRNPF, DHX33, GAPDHP39, SLC16A1, SP5, SEMA4G, COL9A3, VARS1, TMED10,
ITIH2, DNMT3B, TAS2R19, CYP20A1, ZNF346, EIF2S2, COQ10B, GAPDHP65, KICS2, GAPDHP72, S100A6, FAABTP, CCT3, ELAVL1, TPX2, AC007016.3, CRIPTO, TRIM39, PANX1, TMEM161B, CSE1L, ATIC, JPT2, ISM2, SLC35E4,
CTD-2046J7.1, IGF2BP1, ASGR2, DGKK, SLC67A2, ZIK1, AK4, SERPINA11, MAD2L2, NANOG, IPO4, WDHD1, HJURP, GRPEL2, PLCXD1, MRPL37, GAPDHP33, PGGT1B, VN1R87P, GRPEL2P2, RP11-378G13.2, TTC23, PSMB1, TBC1D20, ERCC8,
GAPDHP45, RAB7A, ELF1, AGT, PLK1, FKBP10, GAPDHP70, RBPMS2, CDCA5, VTI1A, DUSP6, AHSG, VRTN, MSH2, TRIB2, NSMCE2, BTBD8, TENT5B, EIF4G2, GAPDHP38, LRRC57, C8orf76, GAPDHP44, RAB34, ACTR1B,
GAPDHP66, AJUBA, SEPHS1, NFE2L3, PSMD11, PIH1D1, TEAD4, ZFP42, SLCO4A1, RCC2, POLR3G, GDF15, GAPDHP64, MRM1, GAPDHP61, SMPD4, CCT4, RP11-44N17.1, TAS2R64P, GAPDHP69, PNO1, LYSMD4, GAPDHP67, SLC29A1, STX17,
PHC1, RP11-616K22.1, ORMDL1, IGFBP1, SNRPB, GAPDHP28, GPT2, GAPDHP21, SPRY4, GAPDHP24, HADHA, FGFR4, SUV39H1, STX6, POU5F1, SNX5, YIPF3, PHB1, CCT6A, SLC5A6, GAPDHP27, AC005077.14, TMED10P1, PSMB4, TEAD2,
NAIF1, GAPDHP63, NKAP, GAPDHP41, ALKBH1, ETV5, LRPAP1, MYBL2, RP11-159J3.1, PEX12, GAPDHP68, NT5DC2, APOB, RP11-293I14.2, GAPDHP73, PPM1G, CYP2S1, PCSK9, TADA1, DPPA4, RPSA, KCNJ14, RAB17, GAPDHP71, ASGR1,
SAE1, UNG, GAPDHP62, TAS2R63P, ZSCAN21, GAPDHP60, SMYD5, PHGDH, PANK3, HMGA1, IGF2, ZNF383, PLOD1, ADAT2, TRIM71, PRMT1, ZHX1-C8orf76, SLC7A3, STN1, SERPINF2, TMEM41A, PYCR1, BIRC6, ZNF491, NACC1,
SLC39A14, SPRY2, PHLDA1, CIAO3, ZSCAN10, WIZ, L1TD1, KIFC1, GORASP1, FNTB, PRMT5, SOAT2, EPHB4, NUDT13, RELN, MAEA, TMED10P2, MST1P2, BUB1B, MRPS27, RBM4, ACTMAP, LIN28A, TUBG1, IGF2BP3,
GAPDHP46, SPINDOC, RNF26, PGAM1, KPTN, ZNF71, STAU1, NR5A1, POFUT3, YARS2, GAPDHP1, PODXL, POLR2C, DUSP4, SERPIND1, DHRS2, BUB1, BPIFB2, BFAR, QTGAL, GPKOW, GAPDHP15, GPN2, METTL8
